MESP2 (mesoderm posterior bHLH transcription factor 2)
Homo sapiens, ChEA3, ARCHS4 co-expression library

Content: the 300 genes whose expression follows the factor's most closely across public RNA-seq samples

Co-expressed genes (300):
IGKV3D-7, KRT8P4, OR2H4P, MYH16, LINC00431, HNRNPA3P14, GINS3, DUXAP3, SPANXN3, ZNF665, SLC6A5, VN1R4, HRH1, TAFA3, OR4M2, RPL21P108, CYCSP40, RPL35AP12, CABP4, FAM209B, POTEB3, CHRM5, TAS2R14, HSFY1P1, UBE2DNL,
TCF23, ACOXL, TMEM213, ZNF713, TMEM52B, OR2A12, TMEM266, ZNF99, PPP5D1P, ZSWIM7, GTSF1L, CA13, SPMIP10, MAP1LC3C, TRAJ26, OR6C65, FAM106A, FAM197Y2, TMEM128, CYP4F44P, PTRH1, MORN3, NUGGC, PDCD6IPP2, GTF2IP7,
PCDHGA6, CYP46A1, FABP5P14, AMD1P4, IZUMO2, EFCAB6, ADGRD2, ZBTB8B, SPANXN4, EFCAB3, KIR3DX1, XKR9, ATXN7L3, ZNF383, UBE2Q2P1, HSD11B1L, GLIPR1L2, CATIP, SNX15, SPIRE2, PKD1L2, NOP9, SPATA33, KLC3, FAM221A,
SLC35D4, UPF1, OR4A14P, LDHAL6CP, TMEM105, CYP27C1, TMEM134, NPFFR1, TEX28, ACBD7, SNX29P2, MOGAT3, PBX2, CFAP92, ISY1-RAB43, ISCA1P2, SZRD1, RPS11P6, MRPS17P1, KIF6, LYZL1, RPL21P135, HSPB9, SUGT1P3, ZNF774,
NFE2L1, SLC26A8, TRPV3, BNIP3P28, INSL6, PINLYP, PTCHD1, ZNF273, FAAP24, PKD2L2, MTFMT, GLYR1, PPM1E, NPAP1, BNIP3P37, CFAP221, OLA1P3, CA5A, ZNF793, SP1, DHX57, PSPN, MISFA, SPATA17, ZNF385C,
AP1S3, KCTD19, PRELID3A, AKNAD1, EFCAB5, FAM227A, WDR1, TLN1, AOX3P, HERC2P4, TMC7, TTLL10, MCF2L2, ZBTB3, CATSPERG, BLTP2, FAM221B, ZNF843, STPG1, CNR2, DHODH, NDUFB6, P2RX5-TAX1BP3, KDM5C, ZNF471,
U2AF2, MYH9, RHBG, SEPTIN9, ZFP92, MIXL1, PANO1, RPS4XP5, NOS1, FLT3LG, CHMP4B, SEPTIN7P9, UBTF, IGHD1-1, IGHD1-14, IGHD1-20, IGHD1-26, IGHD1-7, IGHD1OR15-1A, IGHD1OR15-1B, IGHD2-21, IGHD4-11, IGHD4-17, IGHD4-23, IGHD4-4,
IGHD4OR15-4A, IGHD4OR15-4B, IGHD5-12, IGHD5-18, IGHD5-24, IGHD5-5, IGHD5OR15-5A, IGHD5OR15-5B, IGHD6-13, IGHD6-19, IGHD6-25, IGHD6-6, IGHD7-27, IGHVIII-22-2, TRBD1, TRDD1, TRDD2, TRDD3, NMTRS-TGA3-1, TRIM60P10Y, COQ4, RP1L1, ZNF568, ELOCP4, TRIM73,
LHFPL5, SH2D6, IGHD3OR15-3A, IGHD3OR15-3B, SH2D3A, TSPY21P, SLC22A25, ZDHHC24, KRTAP5-14P, ELOCP13, KCNJ14, YWHAEP2, RAD23B, STMND1, ZNF969P, OR51AB1P, CFAP263, NIM1K, ACTG1P13, ATP1A4, GTF2IRD2B, DSCAML1, ANAPC15, SUPT6H, TSPY16P,
PDE4C, IGHD2OR15-2A, IGHD2OR15-2B, MTND3P3, FOXL2NB, CNBD2, GNB1, PCDHGA8, ELOCP9, MPLKIP, ZNF674, LINC02210, WDR82, PAAF1, ZNF396, SLC25A21, HTR3B, PPP1R9B, ZNF321P, CEACAM22P, SKA1, ANXA13, ACTR2, ZNF716, PDZD7,
TRBV5-4, ZNF114, GRM6, ZNF500, MFN2, ANKLE1, HYAL4, LRRD1, VENTXP4, CDY8P, STOML1, HOXA13, PKIB, POLN, ARHGEF11, TLL2, OTOA, GSTT4, HCAR1, RGPD5, HMGN2P46, OTUD6A, ERICH2, ARHGEF2, MESP1,
UBE2V1P7, DMC1, BTBD7, GLB1L3, ZNF850, ADAM3A, AP2B1, LCN15, SH3BP5L, STKLD1, ASPA, RAB35, GANAB, MAGEA10, SLC52A1, HTN1, INGX, HES2, SLC30A2, CPSF7, MTND3P20, AP4S1, GARIN3P1, FN3K, IQGAP1
